Organism: Homo sapiens
Source: miEAA, NPInter mature

microRNAs (13):
- hsa-miR-1252-5p
- hsa-miR-1257
- hsa-miR-1910-5p
- hsa-miR-30a-3p
- hsa-miR-30b-3p
- hsa-miR-30c-1-3p
- hsa-miR-30d-3p
- hsa-miR-30e-3p
- hsa-miR-425-3p
- hsa-miR-4271
- hsa-miR-4274
- hsa-miR-665
- hsa-miR-758-3p

microRNA set: CSNK1G1
